Organism: Mus musculus
Source: miEAA, miRWalk GO mature

microRNAs (42):
- mmu-let-7b-5p
- mmu-miR-101a-3p
- mmu-miR-103-3p
- mmu-miR-122-5p
- mmu-miR-124-3p
- mmu-miR-125b-5p
- mmu-mir-132
- mmu-miR-132-3p
- mmu-miR-136-5p
- mmu-mir-137
- mmu-miR-138-5p
- mmu-miR-146a-5p
- mmu-miR-148a-3p
- mmu-miR-149-5p
- mmu-miR-15a-5p
- mmu-miR-17-5p
- mmu-miR-181a-5p
- mmu-miR-181b-5p
- mmu-miR-185-5p
- mmu-miR-190a-5p
- mmu-miR-199a-3p
- mmu-miR-19b-3p
- mmu-miR-206-3p
- mmu-miR-223-3p
- mmu-miR-23b-3p
- mmu-miR-24-3p
- mmu-miR-26a-5p
- mmu-miR-297a-5p
- mmu-miR-301b-3p
- mmu-miR-30e-5p
- mmu-miR-324-3p
- mmu-miR-339-5p
- mmu-miR-340-5p
- mmu-miR-34b-5p
- mmu-miR-362-5p
- mmu-miR-425-5p
- mmu-miR-503-5p
- mmu-miR-541-5p
- mmu-miR-743a-3p
- mmu-miR-758-3p
- mmu-miR-7b-5p
- mmu-miR-9-5p

microRNA set: GO0055114 oxidation reduction process
